Relations of Homo sapiens DUSP21 in MSigDB transcription factor motif sets, through Pathway Commons

DUSP21 has its expression controlled by FOXI1.